microRNA set: negative regulation of renal sodium excretion (GO:0035814)
Species: Rattus norvegicus
Database: miEAA, GO Annotations indirect mature

microRNAs (3):
- rno-miR-150-5p
- rno-miR-290
- rno-miR-342-3p
